Organism: Drosophila melanogaster
Source: Gene Ontology annotations
Aspect: biological process
Evidence codes: IGI genetic interaction

Genes annotated directly (3):
- SecCl (Secretory chloride channel): involved in, IGI with Grd, alka PMID:28380364
- Grd (Glycine receptor): involved in, IGI with alka, SecCl PMID:28380364
- alka (alkaliphile): involved in, IGI with Grd, SecCl PMID:28380364

GO term: synaptic transmission, glycinergic
The vesicular release of glycine from a presynapse, across a chemical synapse, the subsequent activation of glycine receptors at the postsynapse of a target cell (neuron, muscle, or secretory cell) and the effects of this activation on the postsynaptic membrane potential and ionic composition of the postsynaptic cytosol. This process encompasses both spontaneous and evoked release of neurotransmitter and all parts of synaptic vesicle exocytosis. Evoked transmission starts with the arrival of an action potential at the presynapse.
Identifier: GO:0060012
Synonyms: glycinergic synaptic transmission
Parent terms: is a chemical synaptic transmission
